# L-iduronidase activity

Organism: Drosophila melanogaster
Source: Gene Ontology annotations
Aspect: molecular function
Evidence codes: IBA biological aspect of ancestor; IDA direct assay; IEA electronic annotation

Catalysis of the hydrolysis of alpha-L-iduronosidic linkages in dermatan sulfate. Can also hydrolyze alpha-L-iduronosidic linkages in heparan sulfate.

Genes annotated directly (1):
- Idua (alpha-L-iduronidase): enables, IDA PMID:35011691; IEA; IBA

Identifier: GO:0003940
Parent terms: is a hydrolase activity, hydrolyzing O-glycosyl compounds
